# GO0003139 secondary heart field specification

Organism: Rattus norvegicus
Source: miEAA, miRWalk GO mature

microRNAs (1):
- rno-miR-31a-5p
